# apoptotic mitochondrial changes

Organism: Homo sapiens
Source: Harmonizome dataset GO Biological Process Annotations 2023
Set type: biological process
Association: gene-biological process associations from curated gene annotations
Measurement: association by literature curation

The morphological and physiological alterations undergone by mitochondria during apoptosis. (Gene Ontology, GO_0008637)

Genes (35):
- AIFM2 (AIF family member 2, ferroptosis suppressor)
- ATG3 (autophagy related 3)
- ATP2A1 (ATPase sarcoplasmic/endoplasmic reticulum Ca2+ transporting 1)
- BAD (BCL2 associated agonist of cell death)
- BAK1 (BCL2 antagonist/killer 1)
- BAX (BCL2 associated X, apoptosis regulator)
- BBC3 (BCL2 binding component 3)
- BCL2 (BCL2 apoptosis regulator)
- BCL2A1 (BCL2 related protein A1)
- BCL2L1 (BCL2 like 1)
- BID (BH3 interacting domain death agonist)
- BIK (BCL2 interacting killer)
- BNIP3 (BCL2 interacting protein 3)
- BOK (BCL2 family apoptosis regulator BOK)
- CAMK2A (calcium/calmodulin dependent protein kinase II alpha)
- CCAR2 (cell cycle and apoptosis regulator 2)
- CLU (clusterin)
- DNM1L (dynamin 1L)
- ERBB4 (erb-b2 receptor tyrosine kinase 4)
- FIS1 (fission, mitochondrial 1)
- FZD9 (frizzled class receptor 9)
- GGCT (gamma-glutamylcyclotransferase)
- HK2 (hexokinase 2)
- HSPD1 (heat shock protein family D (Hsp60) member 1)
- IFI6 (interferon alpha inducible protein 6)
- IFIT2 (interferon induced protein with tetratricopeptide repeats 2)
- MCL1 (MCL1 apoptosis regulator, BCL2 family member)
- MFF (mitochondrial fission factor)
- NAIF1 (nuclear apoptosis inducing factor 1)
- NDUFS1 (NADH:ubiquinone oxidoreductase core subunit S1)
- SFN (stratifin)
- SOD2 (superoxide dismutase 2)
- THEM4 (thioesterase superfamily member 4)
- TIMM50 (translocase of inner mitochondrial membrane 50)
- VPS35 (VPS35 retromer complex component)

Link: http://amigo.geneontology.org/amigo/term/GO_0008637
